Organism: Mus musculus
Source: Mouse Genome Informatics, Mammalian Phenotype annotations of single-gene genotypes

Genes whose perturbation gives this phenotype (16):
- am (amputated): am/am PMID:670324
- Aph1a (aph1 homolog A, gamma secretase subunit): Aph1a<tm1.1Bdes>/Aph1a<tm1.1Bdes> PMID:15665098
- Disp1 (dispatched RND transporter family member 1): Disp1<tm1Ptch>/Disp1<tm1Ptch> PMID:12421714
- Dll3 (delta like canonical Notch ligand 3): Dll3<pu>/Dll3<pu>
- Dmrt2 (doublesex and mab-3 related transcription factor 2): Dmrt2<tm1Rjo>/Dmrt2<tm1Rjo> PMID:16387292
- Epha2 (Eph receptor A2): Epha2<Gt(ROSABetageo)CN3Yiw>/Epha2<Gt(ROSABetageo)CN3Yiw> PMID:11287184
- Lfng (LFNG O-fucosylpeptide 3-beta-N-acetylglucosaminyltransferase): Lfng<tm1Rjo>/Lfng<tm1Rjo> PMID:19956724
- Mdfi (MyoD family inhibitor): Mdfi<tm1Krt>/Mdfi<tm1Krt> PMID:9799236
- Mesp2 (mesoderm posterior 2): Mesp2<tm1Ysa>/Mesp2<tm1Ysa> PMID:9242490
- Nkx3-2 (NK3 homeobox 2): Nkx3-2<tm1Bobh>/Nkx3-2<tm1Bobh> PMID:10449756; Nkx3-2<tm1Tno>/Nkx3-2<tm1Tno> PMID:10886375
- Noto (notochord homeobox): Noto<tc>/Noto<tc> PMID:13837681
- Psen1 (presenilin 1): Psen1<tm1Hko>/Psen1<tm1Hko> PMID:11262239; Psen1<tm1Pcw>/Psen1<tm1Pcw> PMID:9153393; Psen1<tm1Shs>/Psen1<tm1Shs> PMID:11262239
- Scx (scleraxis scleraxis bHLH transcription factor): Scx<tm1Eno>/Scx<tm2Eno> PMID:10477299
- Smad5 (SMAD family member 5): Smad5<tm1Cxd>/Smad5<tm1Cxd> PMID:10079220
- Uhrf1 (ubiquitin-like, containing PHD and RING finger domains, 1): Uhrf1<tm1Hko>/Uhrf1<tm1Hko> PMID:17994007
- Uncx (UNC homeobox): Uncx<tm1Akis>/Uncx<tm1Akis> PMID:10804169; Uncx<tm1Pgr>/Uncx<tm1Pgr> PMID:10804168

Further genes annotated to more specific terms (3):
Tcf15, Mecom, Pax1

Phenotype: abnormal sclerotome morphology
any structural anomaly of the group of mesenchymal cells that emerge from the ventromedial part of a somite and migrate toward the notochord; normally, sclerotomal cells from adjacent somites become merged in intersomitically located masses that are the primordia of the centra of the vertebrae
Identifier: MP:0006029
Parent terms: is a abnormal skeleton development
Child terms with annotated genes: absent sclerotome (3)
